Synthesis of substrates in N-glycan biosythesis
Homo sapiens, Harmonizome dataset Reactome Pathways 2014

Link: http://www.reactome.org/PathwayBrowser/#/R-HSA-446219
Set type: pathway

Genes (52):
- NANP (N-acetylneuraminic acid phosphatase)
- NPL (N-acetylneuraminate pyruvate lyase)
- ST3GAL1 (ST3 beta-galactoside alpha-2,3-sialyltransferase 1)
- GFPT2 (glutamine--fructose-6-phosphate transaminase 2)
- NEU4 (neuraminidase 4)
- ST6GAL1 (ST6 beta-galactoside alpha-2,6-sialyltransferase 1)
- CTSA (cathepsin A)
- SLC35A1 (solute carrier family 35 member A1)
- GFPT1 (glutamine--fructose-6-phosphate transaminase 1)
- ST6GALNAC2 (ST6 N-acetylgalactosaminide alpha-2,6-sialyltransferase 2)
- ST8SIA5 (ST8 alpha-N-acetyl-neuraminide alpha-2,8-sialyltransferase 5)
- GLB1 (galactosidase beta 1)
- ST3GAL5 (ST3 beta-galactoside alpha-2,3-sialyltransferase 5)
- ST6GAL2 (ST6 beta-galactoside alpha-2,6-sialyltransferase 2)
- NANS (N-acetylneuraminate synthase)
- ST6GALNAC4 (ST6 N-acetylgalactosaminide alpha-2,6-sialyltransferase 4)
- ST6GALNAC3 (ST6 N-acetylgalactosaminide alpha-2,6-sialyltransferase 3)
- ST3GAL4 (ST3 beta-galactoside alpha-2,3-sialyltransferase 4)
- NEU2 (neuraminidase 2)
- SLC17A5 (solute carrier family 17 member 5)
- ST8SIA6 (ST8 alpha-N-acetyl-neuraminide alpha-2,8-sialyltransferase 6)
- GMPPB (GDP-mannose pyrophosphorylase B)
- PGM3 (phosphoglucomutase 3)
- ST6GALNAC1 (ST6 N-acetylgalactosaminide alpha-2,6-sialyltransferase 1)
- GNE (glucosamine (UDP-N-acetyl)-2-epimerase/N-acetylmannosamine kinase)
- NEU1 (neuraminidase 1)
- NEU3 (neuraminidase 3)
- ST6GALNAC5 (ST6 N-acetylgalactosaminide alpha-2,6-sialyltransferase 5)
- ST6GALNAC6 (ST6 N-acetylgalactosaminide alpha-2,6-sialyltransferase 6)
- ST8SIA1 (ST8 alpha-N-acetyl-neuraminide alpha-2,8-sialyltransferase 1)
- DPM3 (dolichyl-phosphate mannosyltransferase subunit 3, regulatory)
- ST8SIA2 (ST8 alpha-N-acetyl-neuraminide alpha-2,8-sialyltransferase 2)
- ST3GAL2 (ST3 beta-galactoside alpha-2,3-sialyltransferase 2)
- ST8SIA4 (ST8 alpha-N-acetyl-neuraminide alpha-2,8-sialyltransferase 4)
- DHDDS (dehydrodolichyl diphosphate synthase subunit)
- ALG5 (ALG5 dolichyl-phosphate beta-glucosyltransferase)
- DPM1 (dolichyl-phosphate mannosyltransferase subunit 1, catalytic)
- DPM2 (dolichyl-phosphate mannosyltransferase subunit 2, regulatory)
- PMM2 (phosphomannomutase 2)
- ST8SIA3 (ST8 alpha-N-acetyl-neuraminide alpha-2,8-sialyltransferase 3)
- MPI (mannose phosphate isomerase)
- UAP1 (UDP-N-acetylglucosamine pyrophosphorylase 1)
- SRD5A3 (steroid 5 alpha-reductase 3)
- DOLK (dolichol kinase)
- DOLPP1 (dolichyldiphosphatase 1)
- CMAS (cytidine monophosphate N-acetylneuraminic acid synthetase)
- GNPNAT1 (glucosamine-phosphate N-acetyltransferase 1)
- GMPPA (GDP-mannose pyrophosphorylase A)
- ST3GAL6 (ST3 beta-galactoside alpha-2,3-sialyltransferase 6)
- ST3GAL3 (ST3 beta-galactoside alpha-2,3-sialyltransferase 3)
- PMM1 (phosphomannomutase 1)
- MVD (mevalonate diphosphate decarboxylase)
